Organism: Xenopus laevis
Source: Gene Ontology annotations
Aspect: cellular component
Evidence codes: IEA electronic annotation

Genes annotated directly (2):
- naca.L: part of, IEA
- naca.S: part of, IEA

GO term: nascent polypeptide-associated complex
A heterodimeric protein complex that can reversibly bind to ribosomes, and is located in direct proximity to newly synthesized polypeptide chains as they emerge from the ribosome.
Identifier: GO:0005854
Synonyms: NAC; NACA
Parent terms: is a protein-containing complex; part of cytoplasm
